ETV5 (Homo sapiens): relations recorded in MSigDB transcription factor motif sets

ETV5 has its expression controlled by AR; ATF2; ATP12A; CEBPA; CREB1; CRX; ETS1; ETS2; FOXD3; FOXF2; FOXI1; FOXJ1; FOXL1; FOXO1; FOXO3; FOXO4; FOXQ1; GABPA; GABPB2; GATA6; IRF1; JUN; LEF1; MAZ; MSX1.
ETV5 has its expression controlled by NF1; NFE2; NFE2L2; NFIL3; NHLH1; NR1H4; PAX2; PAX4; POU1F1; POU3F2; POU6F1; REPIN1; SP1; SREBF1; STAT1; STAT2; STAT5A; STAT5B; TEF; TFCP2; ZEB1.